(2S)-2-aminobutanoate:2-oxoglutarate transaminase activity
Bos taurus, Gene Ontology annotations

Catalysis of the reaction: (2S)-2-aminobutanoate + 2-oxoglutarate = 2-oxobutanoate + L-glutamate.

Identifier: GO:0120554
Synonyms: 2-aminobutanoate transaminase activity
Parent terms: is a transaminase activity
Aspect: molecular function
Evidence codes: IEA electronic annotation; ISS sequence or structural similarity

Genes annotated directly (1):
- GOT1 (glutamic-oxaloacetic transaminase 1): enables, ISS; IEA
